# hsa-miR-934

Organism: Homo sapiens
Source: Harmonizome dataset TargetScan Predicted Conserved microRNA Targets
Set type: microRNA
Association: target gene-microRNA associations predicted using conserved miRNA seed sequences
Measurement: association by computational motif search

microRNA 934. microRNAs (miRNAs) are short (20-24 nt) non-coding RNAs that are involved in post-transcriptional regulation of gene expression in multicellular organisms by affecting both the stability and translation of mRNAs. miRNAs are transcribed by RNA polymerase II as part of capped and polyadenylated primary transcripts (pri-miRNAs) that can be either protein-coding or non-coding. The primary transcript is cleaved by the Drosha ribonuclease III enzyme to produce an approximately 70-nt stem-loop precursor miRNA (pre-miRNA), which is further cleaved by the cytoplasmic Dicer ribonuclease to generate the mature miRNA and antisense miRNA star (miRNA*) products. The mature miRNA is incorporated into a RNA-induced silencing complex (RISC), which recognizes target mRNAs through imperfect base pairing with the miRNA and most commonly results in translational inhibition or destabilization of the target mRNA. The RefSeq represents the predicted microRNA stem-loop. [provided by RefSeq, Sep 2009] (NCBI Entrez Gene Database, 100126324)

Genes (115):
SEC61A2, LRRN1, GGNBP2, PYM1, EAF1, ZNF217, FBXO22, LMO4, KCNMA1, ATP6V1C1, UBE2E1, SKP1, RBMS1, LRRN3, RERE, MRPL17, KANSL1, SESTD1, GIT2, HOXA4, ATP2A2, BOD1, DENND10, KMT2C, GPHN,
C18orf32, RPL17-C18orf32, PICALM, GPR156, PSIP1, PGRMC1, BCLAF1, MPZL1, WAC, DYNLT5, RUNX1T1, TXLNB, ADNP, PAX7, EVI5, CLEC5A, FBXL17, STMN2, RPRD2, SHC1, RANBP9, FZD3, SPIN1, SLC35F1, BAG4,
GSK3B, C11orf58, SPIN2B, YWHAZ, PTPN11, IQSEC1, TEAD1, SPIN2A, HNRNPDL, SMCR8, ZC3HAV1, TRIM36, EPB41L1, ZRANB2, SPIN3, HELZ, H2AZ2, ELAVL1, NFYB, FST, PDPN, KCNQ3, DHX15, HSBP1, FZD5,
SRSF1, PSD3, GABARAPL1, PRKCA, SAMD4A, TNFRSF25, NYAP2, AFF3, CDK19, PRNP, CUL3, DCUN1D3, EGR2, NOVA1, LSAMP, OXSR1, GLG1, EML1, ADARB2, KPNA6, PDZD4, NEGR1, ANTXR2, FAM120C, C11orf87,
PTGFR, TAOK1, NAV2, ESR1, LGALSL, HIPK2, NR5A2, ZFAND5, ANK3, ADAM19, SLC1A2, DDHD1, SKI, SHISAL1, RAB22A

Link: http://www.targetscan.org/cgi-bin/targetscan/vert_70/targetscan.cgi?mirg=hsa-miR-934
